# positive regulation of extracellular matrix assembly

Organism: Danio rerio
Source: Gene Ontology annotations
Aspect: biological process
Evidence codes: IMP mutant phenotype

Any process that activates or increases the frequency, rate or extent of extracellular matrix assembly.

Genes annotated directly (1):
- cemip2 (cell migration inducing hyaluronidase 2): acts upstream of or within, IMP PMID:27471259

Identifier: GO:1901203
Synonyms: up regulation of extracellular matrix assembly; up-regulation of extracellular matrix assembly; upregulation of extracellular matrix assembly
Parent terms: is a positive regulation of cellular component biogenesis; is a regulation of extracellular matrix assembly; is a positive regulation of extracellular matrix organization
Regulates: positively regulates extracellular matrix assembly
